Organism: Homo sapiens
Source: ChEA3 tissue library, upper GI
Content: genes co-expressed with the factor in samples of this tissue

Co-expressed genes (300):
RP11-94P11.3, ABCD1P2, LL0XNC01-220B11.1, IL9RP2, CTC-280C13.1, RP11-344N17.6, KRTAP9-3, TRBV15, MBD3L5, OR4C3, MRM3P2, AC062016.2, OR8U8, RP11-56P9.8, RP11-96J19.4, RP5-891H21.1, RP11-60E8.3, OR6K6, NOS2P4, BX072566.1, OR4K7P, LCE6A, RP1-223D17.1, LCE4A, GAPDHP50,
RP11-48L13.1, AP1B1P2, NCR2, NUP210P1, AC090018.1, ELK1P1, CFL1P8, EI24P1, RP11-183K14.1, RP11-265D19.8, RP13-13A3.1, OR6K3, RP11-300I6.5, RPL23AP68, RP11-564P9.1, RP11-622J9.1, OR8U1, IGHVII-51-2, OR2T2, TSEN2P1, OR12D1, RP11-323A7.1, SOHLH1, OR4S1, ERVW-2,
REXO1L8P, PRAMEF28P, GLDCP1, DNAJA1P5, AC128677.3, RP11-97N10.1, KB-288A10.17, RP11-60C6.8, KRTAP4-6, COX6CP18, OR7G1, CTB-186H2.2, MTCO1P39, RP11-474L11.3, RP13-324D24.1, IGHVIII-5-1, RP11-313I2.10, DEFB107B, AC103563.2, RP11-566F5.1, AC005034.2, RAC1P6, FAM166AP6, RP11-379K17.2, SNRPGP13,
CTD-2144E22.11, SEPTIN14P1, FAM166AP9, DNM1P49, BPIFB3, RP11-580P21.1, OR7E19P, RP4-560B9.5, AC005357.1, IFNL4P1, GOLGA2P1, TAF9BP2, RP11-126O22.9, CTD-2183H9.7, DPRXP2, VN1R88P, OR1A1, DEFB107A, RP11-321E2.12, CTD-2014N11.2, EIF5P2, RP11-274J15.2, RP11-693J15.3, OR5BC1P, OR52N3P,
RP11-210L7.1, RP11-77B22.1, RP11-453N3.1, RP11-740C1.2, TRBV24OR9-2, FGF7P1, CCNG1P1, OR1E1, HIGD1AP2, POTEB, SPZ1, RXFP3, RP11-407P15.2, RP11-89B16.2, OR8A2P, RARRES2P8, OR51A1P, CABS1, RP11-191H23.1, HMGB3P23, RAB42P1, RP11-350G8.4, OTX2P1, RP11-411G2.1, VN2R10P,
CFHR2, RP3-431P23.2, ZNF317P1, AC103564.6, RP11-65E10.1, MTATP6P9, AC073072.6, RP11-774G5.1, OR4D8P, RP11-510D21.2, RP11-857B24.2, BPIFA1, VN1R79P, FBXO36P1, RP3-343K2.4, AC009892.5, RP11-536C10.19, RP11-72M10.2, CRIPTOP7, RPL12P5, TRBV30, TRAV9-1, GSTA7P, CYCSP6, RP11-118N24.2,
RP11-432M8.3, HSFY1P1, RP11-38O23.3, RP11-78E6.1, APOOP2, CTB-147N14.4, ATG3P1, DNM1P31, OR2G6, RP11-552E4.5, OR51S1, CHCHD3P3, ST13P16, RP11-576N17.4, RP11-554D15.2, MTCO1P46, GAPDHP24, OR8B3, MTCYBP17, BCL2L12P1, GIMD1, RP11-667M19.5, TRAV3, CTD-2501O3.2, CTB-60E11.11,
RP11-46I8.4, RP11-459O16.7, RESP18, CTB-60E11.12, OR51F5P, AC013268.4, TAAR4P, RTP2, OR2T35, AC002314.4, KRT126P, RP11-616M22.9, RP11-331O9.2, RP11-167N4.4, PSMB11, SMIM12P1, PPP1R26P5, OR14K1, RP11-126O22.7, OR7E157P, RP11-72J9.1, SMR3A, SLC6A6P1, RP11-408E5.6, RP11-1217F2.1,
RP11-1109M24.12, LILRP1, C1QL2, ATP5PBP6, RP11-298E10.1, RP11-525E9.1, HNRNPH3P1, RP11-700P18.2, KRT8P27, PPP1R10P1, AC092570.1, RP11-813B8.1, TRAV8-2, OR51A6P, RP11-104C4.2, IFNL2, RP5-1121H13.1, AC005178.1, RP11-627K11.5, RP1-63P18.2, CLIC4P2, AC006116.14, TUBB3P2, LL22NC03-80A10.11, RP11-20B24.3,
MAGEB4, RP11-344L13.1, CIMIP7, SMC4P1, WASF5P, RP11-448N3.1, KRTAP10-6, DNAAF11P1, CTC-575C13.3, OR4V1P, OR10C1, RP11-796L2.1, CTC-559E9.9, RP1-81D8.6, PRPS1P1, SPATA31E2P, RP11-488I4.2, SAA3P, ACTR6P1, RP11-332G1.1, RPS3AP52, LARP1BP2, AC114755.5, OR8J1, TRIM51DP,
AC004866.3, AL031601.4, RP11-404K5.3, RP11-281B1.2, USP17L21, AP000889.2, CH17-60O17.6, GRAMD4P4, MTATP6P31, PTP4A1P5, REXO1L6P, RP11-492M19.3, OR2W1, RP5-1189B24.1, RP5-937E21.1, RPS26P34, HIGD1AP5, RARRES2P9, RP11-46D6.5, RP11-162O12.1, RP11-679I18.4, FAM90A8, OR6D1P, RAB28P4, TRAJ12,
ATP5PBP7, CDRT15L2, CST9LP1, C1QL1P1, OR5AN1, RP11-680E19.2, RP11-489M13.3, CYCTP, MTCO1P48, MTHFD2P3, BSNDP4, SOCS2P2, AKIRIN1P2, MTND4P2, OR2S2, RP11-361A23.2, RP11-107P7.6, RP11-276H19.4, RP13-34L8.7, DRAXINP1, FMR1NB, LL22NC03-22A12.12, CH507-145C22.2, RP11-715F10.6, LALBA

Transcription factor: ANHX (anomalous homeobox)
